GATA1 MEL cell line mm9
Mus musculus, Enrichr library ENCODE TF ChIP-seq 2015

Set type: target genes near binding peaks of a transcription factor in ChIP experiments
Resource: http://genome.ucsc.edu/ENCODE/downloads.html

Genes (2994):
Nup35, Il22ra1, 4933431E20Rik, Clec2m, Dnaaf5, Alg8, Ecsit, Pkig, Mon1a, Il6, Ap2s1, Cd81, Trmt2a, Obi1, Magt1, Med22, Cxcl10, Vrk2, Enkur, Madd, Zdhhc7, Rpl37, Armcx5, Jpt1, Sec61b,
Ppil1, Pla2g1b, Rpl4, Cilk1, Rpl31, Metap1d, H2ac13, Fubp3, Cstad, Drc3, Rnft1, Pitrm1, Myo1h, Kash5, Phf13, Shox2, Emc7, Srsf7, Kat5, Pak4, 4930579G24Rik, Cyth2, Tmem192, Slc46a1, Tas2r126,
Fgd2, Tnfaip1, Scrib, Nqo1, Lmf2, 1700016L04Rik, Slc1a4, Mtf2, Ccng1, Tceal8, Zfp40, Crot, Cysltr1, Zfp661, Scand1, Rbm27, Katna1, Napg, Tnfrsf26, Cdipt, Gm17762, Asf1a, Mccc2, Epm2aip1, Cuedc2,
Dnajc21, Rnf6, Inafm1, Dnajc18, Tmub2, Xrcc1, Arhgap30, Npm1, Brix1, Arid4a, Yipf4, Atp6v0a1, Npc2, Nus1, Sfxn3, Yju2b, Tubgcp5, Pogz, Nufip1, Mon1b, Tpd52l2, Nsmce1, Jmjd8, Siae, Slc7a4,
Rcn2, Proser1, Snrnp35, Hspb9, Maml1, Dusp18, Creld2, Toe1, Hbp1, Yif1b, 3110045C21Rik, Stradb, Pnp, Mlip, Taf13, Cdca5, Gdpd1, Paics, Pes1, Tmem150b, Traf4, Brca1, Ptprc, Pafah1b3, Gripap1,
Gsdma, Trim58, Deptor, Ggta1, Pik3r3, Nxt2, Kcnj10, Mex3b, Med18, Tmem86b, Vps16, Aldh9a1, Rpl10, Slc67a1, Enkd1, Apmap, Zfp113, Smarca4, Mrpl43, Rpl21, Kdg4, Plek, Uap1, Itga2b, Rrp15,
Xkr9, Hnrnpul2, Atp5mc2, Atad2, Ccdc117, Nxt1, Dohh, Zfp369, Zfp36, P2rx1, Aldh3a1, Dcp1b, Pde12, Tmem115, Cox16, Ndufs2, Myb, Pf4, Wdr5b, Vcf2, Zfp809, Pals1, Cyp4f13, Cfap276, 4930583K01Rik,
Tmem41b, Arpc4, Kctd9, Stx18, Ice2, Tespa1, Fancm, Zfp386, Pacc1, Akap8l, Scfd1, Zmynd8, Wbp1, Gpkow, Ska2, Tssc4, 3300005D01Rik, Cops9, Gp5, Tfcp2, Rps9, Mrpl28, Entpd7, Gid4, Wdr20,
Adprm, Gm5475, Plp2, Abhd8, Hars1, Fcrl1, Cpsf1, Csf2rb2, Ppat, Fdxacb1, Ctps1, Cdk2ap2, C330013E15Rik, Tnnt2, Cad, Zc3hc1, Cnot9, Gm14379, Gpr157, Babam1, Ldlr, Fra10ac1, Il5ra, Clcc1, Hagh,
Gm10373, Smarcal1, Dock2, Ppp1r11, Tmub1, Trip11, Matcap1, Zwint, Slc25a19, 1700092C10Rik, Pisd-ps1, Arhgap11a, G2e3, Ccdc12, Patz1, Pigf, Mrpl38, Tef, Hacd3, Ppm1k, Kctd18, Crisp1, Nek8, Gtf2h2, Chordc1,
Psmb5, Dhtkd1, Senp1, Nxpe2, Rrm1, Noct, Map3k10, Zbtb21, Mtpap, Ints2, H2ac25, Aar2, Mrpl1, Slc71a2, Umps, Rad54b, Tnip3, Zfp260, Pex1, Cdk5rap2, Acbd6, Gclm, Chchd1, Mycbp2, Ylpm1, Nhp2,
Tra2a, Ndufb11, 5031434O11Rik, Fcf1, Cyp17a1, H3c4, Bloc1s6, 1810064F22Rik, Mrgpra9, Pop4, Cry2, Nup54, Zfp846, Bud31, Hjurp, 1700001G11Rik, A430035B10Rik, Cyb5d2, St6galnac1, Mphosph6, Fbxl15, 4732416N19Rik, Clec12a, Zfp652os, Adat3,
Chchd2, Sec62, Erv3, Ccdc22, Tmx2, Clspn, Dnajb2, Swt1, Lin37, Fbxo48, Vkorc1, Shc1, Mospd3, Usp36, Nup58, Itgb7, Prmt7, Ube3a, Trip12, Rpl30, Racgap1, BC055324, Aasdhppt, Foxred1, Scly,
BC025920, Snhg10, Tigit, Chkb, Ift20, Redrum, BC048403, Mrm3, Ell2, Mmachc, Rnf187, Psat1, Smim30, Brms1, Aggf1, Ube2z, Styxl1, Ankrd44, C1qbp, Dbi, Plat, Pif1, Gtf2f2, Depdc1a, Cep57,
Cdk5, Rnf113a1, Trim10, Mmgt2, Gtpbp8, Baz1a, Sec16a, Anks3, Fkbp14, Mrpl44, Chid1, Phgdh, Zfp719, Garin5a, Zfp935, Smg1, Fv1, H3c6, Ascc1, Rrp12, Trub2, Tbc1d31, Dad1, Pepf, Fignl1,
Scd1, Prr14l, Atp5mc1, Cwc27, Nemp2, Arhgdib, Ccl27a, Man1b1, Dld, Serinc5, Pfdn5, Uba1, Esco2, Mmaa, Osgep, Spdl1, Hk1os, Ubash3a, Aaas, Ro60, Psmd8, Tmem101, Pglyrp2, Rbm42, Zfp14,
Rps27rt, Slc26a2, Ints7, Mrpl36, Ash2l, Adat2, Gatad2a, Jtb, Eif2s3y, Fkbpl, Add1, Tspan31, AI427809, Antkmt, Cog3, Mir5135, Cdv3, Klhl28, Map2k7, Ccdc32, Ndufb7, Mbd4, Rcc1l, Dnase2b, Manbal,
Mrpl10, Cenpe, Fam222b, Rpl27, S100a4, Ptpn3, Mppe1, Slc38a5, Pilrb1, B230206H07Rik, Gstk1, Acp2, Rnpc3, Apoo, Exoc1, Snord19, Fance, Stat1, Surf6, Agps, Dars2, Tmpo, Trim56, Hmg20a, Rpl23a,
Ahctf1, Uqcr10, Smyd3, Gmfb, Parp1, Ccdc61, Hcfc1r1, Lsm4, Vma12, Acbd5, Bag6, Nsmce4a, Chd1, H2ac12, 9430038I01Rik, Scd2, Tbrg3, Snapin, Ccar2, C030034I22Rik, Ino80b, Snupn, Map3k11, Gm5547, Utp14a,
Taf4b, Ptdss2, Pnma1, Znhit2, Atpsckmt, Ppil4, Klf10, Sltm, AW549877, Aga, AI480653, Clec10a, Gspt1, Slc9a8, Rspry1, Gm16796, Zkscan5, Cbfa2t3, Glt8d1, Grap2, Mir713, Mybbp1a, Metap2, Virma, Armc6,
Senp8, Cryzl1, Nop14, 1700020M21Rik, Gtf3c3, Eml6, Sil1, Pfdn6, Slc17a5, TAZ, Mogat2, Eny2, Cnot6, Zbtb45, Ankrd40, Wars1, Mterf3, Gm20756, Ptpn11, Vars1, Spry1, Ormdl3, Ppp1r2, Il3, C1qtnf1,
Smox, Espnl, Rnf8, Cfap20, Slc30a5, Gfi1b, Gkn3, Uty, Arfgap2, Smim7, Mutyh, Nfkbil1, Snx1, Hdgf, Uchl5, Ifrd2, Zbtb24, Gemin6, Nek3, H2bc26, Hirip3, Psmb6, Hexim2, Nfam1, Ap1g1,
Oxnad1, Manf, Naa25, Nprl2, Rbm41, Kank3, Rps28, Nfkbib, Emc4, Mrpl35, Dhx30, Arl4d, Tex30, Slc25a28, Ik, Gls, Traf3ip2, Mrpl34, Myo19, Atp8b5, Itm2a, Gm4013, Cep55, Cdkn2c, Exog,
Psmd5, Ccr1, Nfe2l2, Dusp6, Twnk, Tcaim, Fbxo46, Josd1, Palb2, Scarna13, Ppp1r7, Psmg4, Cdkl5, Mrps12, Cd200r4, 9530027J09Rik, Cd47, Meis1, Tnfaip3, A730008H23Rik, Hgs, Oxsr1, Zfp213, Kcnq1ot1, Fyb1,
Sumf2, Mir350, Tbc1d7, Tut1, Nudt18, Zup1, Zfp882, Dnajb6, Chtf18, H2bc14, Cfap210, Akap10, Mto1, Neu3, Actr8, Pop1, Slc7a7, Rfc3, Ubxn11, Sox6, Atf4, Dus1l, Slc48a1, Aqp8, Snord49b,
Sf3b6, Pcx, Poc5, Fcgr2b, Agtrap, Xtbd1, Gdi2, Lix1, Smim11, Nsrp1, Cope, Slc18a2, Mrps31, Arap3, Mettl18, Snord69, Mrpl32, Ccr7, Commd6, Znhit3, Kif9, Cct4, Dusp23, Mcts1, Tmem60,
Cdc123, Ppp3r1, Nudt2, Cr1l, Hars2, Pfdn1, Yars1, Isca2, Cdk20, Setdb2, 4930502E09Rik, Glo1, Casp8, Srpra, Nop53, Ypel3, Lactb2, Vps51, Cyb5b, Zfp790, Snhg12, BC002163, Mms22l, 0610040B10Rik, Gm15545,
1600029I14Rik, Mir700, B230217C12Rik, Dhx8, Prkab2, 1810044D09Rik, Cit, Steep1, Lztfl1, Cdc40, Med29, Zkscan1, Cd200r3, Mad2l1, Arhgef33, 6030498E09Rik, Sympk, D430020J02Rik, Cept1, Dalrd3, Stk25, Hycc2, Ecd, Ctsb, Aldh4a1,
Mcpt2, Drosha, Iba57, Nudt13, Akap7, Gm15760, Chd1l, Atox1, Asf1b, Zfp317, Polr3k, Yipf2, H2bc12, Gpn3, Pin4, Cflar, Prg3, H2-Ob, Zfp3, Tmc8, Ttll1, Gfus, Bfar, Gorasp2, Cnot10,
Ctcf, Elp2, Irgq, Iqgap1, Alas2, Ppib, Lgals7, 1700056E22Rik, Pkd1l3, Anapc13, 2810403D21Rik, Pcnx3, Nt5c3, Zfp692, Snu13, Dguok, Cpa1, 4930429F24Rik, Mrpl2, Ranbp10, Brpf1, Acox3, Tuba1c, Prss41, Rab2b,
Nub1, 1700026D11Rik, 1700101I11Rik, Poc1a, Mir5131, Acsl4, Cox7a1, Atf7, Naif1, Pgm2l1, Mir804, Kctd5, Fbxo47, Daam1, Zfpl1, Slbp, Sec23a, Mir1945, Gorab, Pex19, Tspyl2, Sec24c, Snhg6, Malsu1, Cbll1,
Tnpo2, Tigar, Sf3a2, Sco2, Terf1, Gcc1, Fli1, Maml3, Dhx16, Rab11a, Gpatch2l, Nupr1, 4930471M09Rik, Nek4, BC028528, Atat1, Guca2a, Acss1, Xpo1, Wdr7, Trmt11, Klhdc3, Snrnp25, Abca7, Cks1b,
Ppp2r1a, Nanos1, Senp5, Spns1, BC030307, Zmat5, Slc2a3, Septin11, Adap2, Pou2f1, Pink1, Ift172, Tceal9, Nkx2-6, Tceanc, Farsb, Vps18, Slc61a1, Nudt5, Nme6, Mrpl30, Wdr77, Gm4598, Btd, Dnajb1,
Flcn, Kif15, Fam76a, Nfx1, 2610306M01Rik, Ptgdr2, Ndufaf3, Hk2, Rnf31, Mlst8, Pck2, Pcyox1l, Tent2, Dnajc30, Tox4, 2900041M22Rik, Mir1953, Lima1, Mitf, Trub1, Usp3, Slc38a6, Dennd4b, Btnl10, Gtf3a,
Mir223hg, Metrn, Lactb, Srf, Gprasp1, Lekr1, Txndc5, Gas2l3, Snx32, Grk4, Mbnl1, AA543186, Tmem9, Angpt1, Ppp1r36dn, Pold1, Polr1b, Rpa2, Otud6b, Ube2l6, Itpa, Abt1, Apoo-ps, Fam229b, Haus6, Sars1,
Hnrnpa2b1, Aplf, Snw1, C030016D13Rik, Itgae, Pnpo, Susd1, Stxbp4, Wdr46, M6pr, Thg1l, Mrpl52, Inpp5d, Smcr8, Ubr1, Nadk, 5730405O15Rik, Arrdc3, Ube2d1, Carhsp1, Tcf4, Thumpd1, Nmral1, Ankrd54, Tecpr1,
Nsmf, Edem3, Fxn, Ccdc88a, H2-D1, Paqr7, Srrt, Aptx, Hspa5, Them6, Snord4a, Ctsd, Tfdp2, Cap2, Tars2, 5830416I19Rik, Tasl, Mrtfa, Polr3c, Mtfp1, H2-L, Fdxr, S100a14, Zzef1, Gab3,
Klhl18, Slc25a16, Atp23, Slc51a, Mitd1, Slfn14, Gdap2, Zfp54, Zbtb7a, 4933404O12Rik, Trmt10a, Khdc4, Mns1, E230016K23Rik, Id3, Prr13, Noa1, Septin2, Rb1cc1, Ctc1, Ypel2, Slc4a1ap, Ttc9c, Shoc2, Mrpl17,
Pxmp4, Dnaaf8, Pcid2, Serbp1, Lysmd1, Cacul1, H4c6, Hnrnpab, Gm12359, Erp44, Tmem126b, Fundc1, Tyw2, Nup205, Tcea1, Zhx1, Gna13, Pfdn2, Kdm8, Chd2, Mmp27, 6230400D17Rik, Klhl24, 1700084E18Rik, Tspan13,
Dffa, Cab39, Ncbp3, Cs, Arsg, Dph1, Lyl1, Ccdc9b, Adcy6, Paf1, Kidins220, Bclaf3, Etfbkmt, Ddx20, Alg2, Cwf19l2, Cpt2, Nudt21, Tubb4b, Psmc5, Eif5a, Nmt1, Naa10, Pts, Lgmn,
Wsb1, Mars1, Dnajc24, Mlx, Psmd10, Gtse1, Pmaip1, 1810024B03Rik, Bccip, Mybl2, Pierce2, Ikbkg, Zfp740, Hspbp1, Plekhj1, Cyb561d2, Rgs13, Rasgrp4, Mrpl9, Aagab, Ndufa2, Fth1, AI467606, 4930539J05Rik, Mcm3ap,
Atg4a, Ndst2, Carnmt1, Vamp2, Myh9, Pik3c3, Dhodh, Abcd3, Med1, Rps14, Zfp472, Soat2, Acat2, Slfn8, Neurl2, Btbd8, Map2k4, Dnajb12, Ybey, Mysm1, Csf2rb, Ppig, Runx1, Rab3gap2, Lsmem1, Morf4l1,
Bet1, 2310057M21Rik, Gadd45a, Casc3, Zfp780b, Gm38431, Vat1, Nanp, Cars2, Mettl14, Ccdc86, Cfap119, Prdm4, Fam124b, Fech, Slc26a1, Mov10, Oas3, Sdad1, Dkc1, Drc10, Fam149b, Add3, Arel1, Mrps14,
Clec2d, Gm1976, 4930522O17Rik, Hbb-bs, Mir3076, Zfp27, Mrpl22, Dph3, Cops3, Fnbp4, Baat, Samsn1, Chtop, Lmbr1l, Atp5me, Nckap1l, Naa35, Golga7b, Rdh14, Mfn1, Anp32e, Bacc1, Ncstn, Timm29, Hmmr,
Gm2093, Dbr1, Tyk2, Tmem33, Rhoa, Ift140, Parp2, Zfp593, Scaf1, Eif3f, Snrpe, Snhg17, Rfx5, Blcap, Kbtbd4, Ddx54, Papss2, Fkbp1a, Trmt1l, Dhrs1, H3c1, Azi2, Ube2e1, Agpat1, Aamdc,
Fbxl12, Gmppa, Txlng, Fahd1, Ankle2, Apol11a, Twf1, Cgas, Rpph1, Polr3g, Rbm38, Mplkip, Thoc2, Plk3, Bub3, Kiz, Mirt1, Zfp715, Csrp1, 2410006H16Rik, Cox7a2, Pigh, Vmp1, Slc11a2, 4933430I17Rik,
Mtrf1, Alg12, Nol6, 2810021J22Rik, Cnpy3, Slc7a1, Rpl6, Commd8, Atp1b2, Thap6, 5430416N02Rik, Zfp456, Fam117a, Trappc1, E2f4, Lztr1, Yeats4, Poln, Wdr37, Tyw3, Ttc32, Taco1, Irgm2, Gm12669, Phf20l1,
Tmem234, Oprl1, Eprs1, Dpp8, Gapdh, Zmiz1, Pcbp1, Rcan1, Tmed1, Lrrc8e, Txnl4b, Ighmbp2, Gadd45b, Ammecr1l, Cetn2, Rad52, Ppp1cb, Cnr2, Hexa, Cacybp, Psmd11, Rpl13, Rps19bp1, Gm4349, Irf1,
Hint3, Mavs, Scamp2, 1700123O20Rik, Rnf224, Selplg, Ikzf1, Eif4b, Pdss1, 4930578N18Rik, Tmem170, Adk, Lamtor2, Uxt, Mbtps2, Tbcd, Prepl, Isoc2a, Ctnnd1, Vstm5, Ldha, Slc7a11, Arfip2, Pafah2, Cd226,
Tefm, Iqcg, Plin2, Ddx3y, Actr1a, Apex1, Cldn13, Slc6a3, Nfkb2, Hnrnpl, Nme4, Mbtd1, Slu7, Gin1, Ctnna1, Rhobtb2, Lamtor1, LOC100503496, Gins1, Ttc33, Tecr, Nox1, Mmadhc, Snx17, Rpl19,
H2bc9, Smc1a, Setd4, Cfap298, Ppp1r8, Ushbp1, Ptrh2, Fars2, Rps6kb1, Tubb5, 4930453N24Rik, Haus3, Trpt1, Ccdc34, Wdsub1, Diaph3, Cct3, Nlrx1, Tor1b, Zfp426, Zfp866, H2bc27, Rab5b, P2rx4, Snrpa1,
Dnaaf4, Zfp945, Zfyve26, Galnt10, Eif3e, Dmtf1, Sec61a2, B130034C11Rik, Trim11, B9d2, Tmbim4, Rabac1, Arpc3, Actr2, Tmem232, Aco2, Scarna2, Ndor1, Bap1, Mief2, Bcas3, Trim24, Ppme1, Cd276, Cyba,
Slc52a3, Cox14, Ddx49, Tfpt, Specc1l, Clptm1l, Dcaf15, Entpd6, Ciao1, Vps4a, Pms2, Qtgal, Taf2, Gm16062, 2610005L07Rik, Rbm39, Usp11, Ndufa7, Myct1, Ap5s1, Zfp952, Fcer1a, Srprb, Adpgk, Smarcd1,
Slc26a10, Cdca4, Sel1l, 4833417C18Rik, Ubr2, Dcp1a, Bckdha, Isg20, Cwc25, Cfl1, Crcp, Pla2g15, Glod5, Nop9, Phf23, Tbc1d23, Rbm10, Rad18, H2bc15, Nedd1, Copa, Trpc2, Fbxl18, Kdsr, Klhl6,
Pilra, Rab5c, Elovl5, Ngdn, Zc3h6, 4930419G24Rik, Gnb3, 1700034H15Rik, Ccnt1, Lsm6, 1700088E04Rik, Xlr3a, Arsb, Gemin2, Zbtb8os, Chchd5, Cab39l, Gtf3c2, Gcfc2, Nasp, Wdr35, Chchd3, Top3b, Ptrhd1, Bag3,
Irag2, Spart, Nubp1, Cyp4f16, Nuf2, Mir3089, Sco1, Spag8, Spryd3, Rps15, Setdb1, Nf2, Gstm4, Nicn1, Katnal1, Trex1, Snx12, Uqcrq, Plk1, Ubald2, N4bp2l2, Ppp6c, Cep95, Top2a, Tgds,
Neurl3, Cdadc1, Nemf, Nob1, Tab3, Taf1, Akr1b1, Snx20, Ubxn2b, Wdr76, Tnik, Polr3b, Slc25a14, Gaa, Caskin2, Rpp14, Ddx1, Pigm, Atp6v1c1, Abi3, Gba1, Eef1g, Psmf1, Klra3, Cntrob,
Calhm5, Endod1, Scaf11, Sephs2, Cmc1, Coq10b, Sec22a, Strap, Elp3, Vti1a, Gt(ROSA)26Sor, Ubl3, Zfp266, Gm10640, Soat1, Ssr1, Comtd1, Raver1, Ddx24, Qars1, Rc3h1, Ccdc191, Diaph1, Fundc2, Atp11c,
Cript, Glrx3, Ndufs8, 4921536K21Rik, Kyat3, H3c13, Gbe1, Or8u9, Chmp7, Rgs1, Pira7, A930019D19Rik, Polh, Cwc15, Bag5, Tmbim6, Trmt10b, Szt2, Trappc6a, Sf3b2, Psma2, Arl6ip1, Nol11, Cel, B4galt3,
Cd86, Ddit3, Prrc2c, Gm21057, Specc1, Mrps15, Mrgbp, Cul5, Ttll13, Lrrc49, Sass6, Oasl2, Resf1, Sdhaf3, Enoph1, Rft1, Amdhd2, Slfn9, Kat14, Adgre4, AV039307, Polg, Golph3l, 4933433G15Rik, Sigmar1,
Stxbp2, Arhgap22, Tmem256, Nit1, Tmem242, LOC100504703, Mrpl14, Ttf1, Mrps22, Rmrp, Selenom, Thnsl1, Bbip1, Zfp949, Nopchap1, Phf7, Gypa, Hlf, Dlgap5, Gpx5, Tigd3, Cux1, Gm5643, Eif4enif1, Cct5,
Rbms2, Rbm17, D5Ertd605e, 1700007J10Rik, Dxz4, 9230114K14Rik, Spryd4, Txndc12, Lmnb1, Zfr, Slc12a6, Xrcc6, Cops2, Ubp1, Phospho2, Gpatch2, Immp1l, Tpmt, Borcs8, Tubd1, Sh3gl1, Med4, Rdh12, Tcof1, Eif4a3,
Mrps16, Fam185a, Uckl1os, Ftsj3, Pdxdc1, Cbx8, Ywhah, Mt1, Togaram1, Il1bos, Arpc5l, Atp6v1f, Meis2, Smndc1, Slc7a6os, BC065397, Zfp146, Ssbp1, Polr3h, Commd4, Trap1a, Dcaf13, Eaf2, Ddx39a, Rhd,
Zfp473, Gstcd, Ewsr1, Mvk, Hnrnpf, Tubg1, Ier5, Neu1, Il13, Wdr36, Mtmr9, Myl7, Pcyt1b, Padi4, Alyref2, Miso1, Coq6, Pfkm, Dennd6b, Plekhm3, Pdcd2l, Calcoco1, BC049762, Smarca2, Pet100,
Susd6, Rab19, Dcaf12, Acaa1a, D130017N08Rik, Rhbdd3, Rhot1, Fmo5, Zfp7, Ccny, Ccnk, Eif1ax, Mis12, Tmem278, Fbxo28, Enpp5, Hnrnpa1, Kctd7, Pi4k2a, Tfb2m, Tmem94, Rida, Arsk, Cep41, Snora16a,
Zfp26, Nkap, Sp2, Tle3, Polr3a, Rpl18a, Eldr, Xpnpep3, Ap2m1, Preb, Mff, Smarcd2, Inka2, 4732471J01Rik, Cuta, Zfp87, Mcm6, Snrnp200, Rnf123, Upp1, Isyna1, Rbx1, C920006O11Rik, Clstn3, Nudt9,
Prpf38b, Ftsj1, Zmat1, Syvn1, Ggact, Usp18, Mvd, Smpd1, Rptor, Map3k2, D030028A08Rik, Ehd3, Emc3, Banp, Lmbrd1, Rdh1, Dok2, Kazald1, Arnt, Sp110, Mcm7, Hspa9, St3gal2, Rps3, Zmpste24,
Glmn, Ncdn, Vrk3, 4930520O04Rik, Pgf, Gm16894, Gng2, Rgs18, Api5, Akr1e1, Dus2, Huwe1, Nme7, Tnni3, Pde6a, Abcc5, Faah, Trmt10c, Dhx37, Plekha4, C2cd3, BC090627, Mrps23, Mrpl12, Vrk1,
Ndufs5, H4c1, Psmd3, Epor, Tpp1, Zfp566, Zfp672, Rpl7, Rpl35a, Rps11, Insig1, Acp5, Fam174c, Rwdd2a, 3110009E18Rik, Scfd2, 4833420G17Rik, Gip, Gpr174, Ifrd1, Tsr2, Gm6644, Ints9, Rlim, Kel,
Xrcc5, Nadsyn1, Pdia2, Cars1, Dbt, Dnm2, Nudcd2, Mettl17, Hif1an, Cox7c, Prpsap2, Sharpin, Mre11a, Shpk, Pcmt1, Hemgn, Rpn2, Rab11fip4os1, Hes1, Ccpg1, Xpa, Cenpo, Fos, Pnpla8, Eif2b5,
Polr3f, Ddhd1, Stc1, Gm15328, Vps72, Rnasek, Itgax, Lcmt1, Tinf2, 2700049A03Rik, Zpbp2, Mef2a, Borcs7, Accs, Ccdc174, Gm13483, Txnl4a, 4930483J18Rik, SIGLEC5, Mapda, Ppp1r15a, Aurka, Snx11, Cnst, Pafah1b1,
Zdhhc9, Pprc1, Pgd, Mrps30, Zdhhc6, Gstm5, 1110032F04Rik, Nars1, Oscp1, Shcbp1, Stoml1, St3gal5, Aspscr1, Spty2d1, Kbtbd7, Atp8a1, Acot8, Spink4, Mrpl4, Zfp512, Ankrd39, Anapc11, Scyl1, Parn, Abcf3,
Dctn2, Fnip1, Slc33a1, Tmem71, Syngr4, Ticam1, H3c3, Mrpl47, Slc16a13, Ddx52, Akr1b7, Was, Ppm1b, Rab5if, Xylb, Cd180, 4930444M15Rik, Dxo, Haus7, Tpra1, Rps7, Tmem240, Polr2f, Cdc50a, Nr2c1,
Slc5a6, Pbx4, Nap1l1, Atl2, Psmg3, Izumo1, Borcs6, Mir1931, Alpk1, Ddx28, Pkm, Abi1, Mrpl21, Lman2, Ppif, Sertad2, Ahcy, Cyp4f41-ps, Uvrag, Gm15772, Emg1, 3110056K07Rik, Zswim9, 2210016L21Rik, Ndufa1,
Pml, Gm11696, Akap13, Kbtbd3, Slc46a3, Pcsk9, 4933405L10Rik, Lrrc8a, Rps6kc1, B3galnt2, Sirt2, Hscb, Slc43a1, Rif1, Cdc26, Pip4p2, Morrbid, Mir101b, Tsacc, Sgf29, Zfp324, Wdtc1, Slc35e2, Cops4, Cldn34c1,
Rexo4, Lcmt2, Hps5, Supt7l, Xrcc2, Rad51, Dzank1, Ctns, Asb17os, Cyp4b1-ps2, Drc2, Ndufb3, Tmem11, Invs, Pmf1, Sgo1, Kdelr2, Utp3, Gsta3, Steap3, Snap29, Szrd1, Aknad1, Atg4c, Wdr74, Casp8ap2,
Sebox, Tmem222, Apobec1, Tob1, Dcaf8, Sh3bp5l, Ndc80, Get1, Card6, Zfp39, Nipbl, Nsdhl, Poldip2, Rbm26, Sars2, Bbx, Dgkz, Tars3, Dhrs3, Cfdp1, Ctla2a, Zfp638, Zfp729a, Vac14, Cpox,
Uck2, Efl1, Inhca, Prrc1, Cited2, Ttll9, Copz1, Sgta, Gtf3c5, Hnrnph1, Morn1, Llgl1, Ripk1, Tyw1, B930059L03Rik, Kdm1b, Frmd5, Dctpp1, Vps33a, Bod1l, Abcb4, Gtpbp4, Zfp182, Gm15880, Ces2g,
Psenen, Ddx19a, Prkar1a, Bloc1s5, 1110059G10Rik, Polr1f, Vipas39, Ogfod1, Dgke, Irak4, Tmem50a, Tasp1, Cd274, Dhrs7b, Tfam, Sppl2a, STRA13, Ccz1, Pebp1, Tprn, Usp5, Dynlt2b, Ndufs3, Cbx2, Lrrc59,
AU040320, Plekhm1, Phf21a, Gm5544, Adgrg7, Rcn3, Zfp60, Mir451a, Ckap2, Synj2bp, Nudt17, Ddx41, Ttll5, Myl4, Wdpcp, Timm13, Tnfrsf14, Rsrc2, Bnip3l, Tm4sf5, Vcf1, Gm9895, Chaf1b, Hbb-b1, Slc39a6,
Mthfr, Usp2, Msantd1, Man2b2, Chd6, Bloc1s4, Tcta, Glul, Pi4kb, Gngt2, Rint1, Nmnat3, Eloa, Kif11, Mynn, Spi1, Ccdc18, Zfp142, Mettl3, Atp2c1, Rpl36a, Psma5, Ppox, Colec11, Apbb3,
Dnai7, Ifngr1, Cldn25, Shfl, Epb42, Tdrd9, Bcs1l, Grcc10, BC022687, Osbpl3, Cops7b, Trim34a, Abcf2, Tomm6os, 1700028I16Rik, Dnajc3, Ssu72, Taf6, Dpp9, Rwdd3, AU041133, Panx3, Tcn2, Clns1a, Sh3tc2,
Ctdspl2, Vash2, Mmp14, H2ac15, Wasf1, Gtf2a1, Slc25a38, Fbxo8, F630111L10Rik, Cpa3, Vps33b, Cenpl, Ermap, Il4, Ube2f, Pak2, Gabarapl1, Ints12, Dph5, Lrwd1, Rab18, Mfap1a, Dctn6, Mpc2, Gpr108,
Npat, Nufip2, Scai, Sufu, A930009A15Rik, Gabpb2, Polr2g, Kdm5d, Praf2, Dctn5, Hycc1, Mri1, H2-M3, Ranbp1, Coxfa4, Mylip, Zscan12, Zfp747, Fgfbp3, Ifi47, Cep295, Nmi, Exosc9, Riox1, Nrros,
Srsf1, Ndufb5, Ddx23, Fam161b, Hprt1, Sepsecs, P2ry1, 2610507I01Rik, Zfp874b, Zfp958, P2ry14, Rpl13a, Stag1, Keap1, Map2k6, Pcyox1, Mtrr, Gm10052, Ms4a2, Akap8, Zfp940, Ndufa12, Fam219a, Taf1d, Vps25,
Ap4m1, Mrpl58, Vma22, Atp2b4, Ift46, Rab29, A930005H10Rik, Gm5129, Arhgdig, Cnot3, Fcrl2, Oxct1, Map2k2, Lix1l, Gata1, Ergic3, Zc3hav1, Smarcad1, Zfp560, Usp27x, Cox11, Naa38, I830077J02Rik, Farsa, Snrpc,
Psmc4, Gmps, Med26, 1110019D14Rik, 1700003M07Rik, Lrrc20, Chm, Wnk1, Akr1a1, 1700037C18Rik, Lmo2, Ccdc15, Gm13031, Pygo2, Serpinb7, Lrch4, Lrrn4, Ulk2, Fbxw11, Acyp1, Impdh2, Nbas, Snx22, Nap1l4, Zfp457, Prkdc,
Tmem63c, Eif2b4, Ghitm, Rhof, Pum3, Vbp1, Rtca, Aldh3b1, Pex12, Psmd1, Pira4, Mob4, Rad50, Klf5, Zfp869, Krr1, Tspo2, Lrrc51, Arl13b, Tlr9, Ppp3cb, Timm22, Exosc2, Etfb, Spa17,
Slc33a2, Psmg1, Rabggta, Rpl3, Aimp2, Arhgap1, Zfp13, Srgap2, Apool, Tmem100, Lrrc45, Utp18, Snhg15, Sfpq, Mea1, 1700120C14Rik, Katnal2, St8sia4, Atad5, Trappc9, Dnajc19, Bod1, Nup155, Tbl3, Nsun5,
Spata17, Bcl2l15, Slc25a32, Abcb8, Pisd-ps3, Ttc4, Pex3, Ift122, Eif3l, Il9r, Gk5, Drg2, Zcchc2, Mir1955, Ndufaf1, Zc3h14, Lnpep, Nfyb, Pnpla6, Spta1, Pigl, 1700122O11Rik, Themis2, Kdm4d, Cmtm6,
Cyren, Vps11, Tiprl, Ube2a, C2cd2l, Skic3, Galk2, H2bc6, Erg28, Rbm3, Mdc1, Pax9, Ankrd27, Havcr2, Thoc5, Scnm1, Chmp1b2, Cln8, Hexim1, Zfp759, Rmnd5a, Ostc, Acsl5, Dock6, Ttbk2,
Ube4a, Cpap, Phtf2, Ap2b1, Vsir, H4c3, Ipo4, Trak2, Nepn, Atp10d, H2ac8, Fermt3, Pigyl, Atp5po, Rpl7a, Iscu, Gm9079, Zfp623, Ly6g6f, Tnfrsf22, C4bp-ps1, Capg, Zfp595, Tmem260, Wdr73,
Ybx1, 9430015G10Rik, Vps52, Dusp19, Zdhhc4, Pstk, Tob2, Ddias, Vps28, Xrcc4, Med11, Hnrnph2, E2f2, Riok2, Pgpep1, Mtnap1, Rbm15, Nme1, Cd53, Tmem167, Mir132, Rps12, Ciart, Slc30a10, Phykpl,
Nosip, Fbxo36, Parl, Degs1, GM14548, Art4, Hsp90aa1, Recql5, Traip, Btk, Cyb5r4, Gfod2, Tbc1d12, Nenf, Rab8b, Lars2, Zfat, Snx3, Eapp, Fpgs, Hypk, Necap2, Pdcd7, Cenpi, Mtr,
Snora43, Grm6, Ergic2, Rpl8, Ubxn1, Tuba1a, Vta1, Pomp, Nono, Pole3, Rpgrip1l, Il31ra, Txndc9, Ltc4s, Scrn2, Zfp707, Cul4b, Ptgr2, Phf8, Mtrex, Rhbdd2, Pde2a, G730013B05Rik, Rps27, C1s1,
Clcn6, Uba52, Hif1a, Micos13, Trim35, 4930455D15Rik, Ifnar2, Dedd, Gmppb, Ints14, Cnot8, Mageb3, Fam3a, Smim8, Phb2, Dnajc11, Nlrp6, Med6, Gm4925, Zeb2, Gpbar1, Hnrnpll, Upf3b, Helq, Il27ra,
Mdp1, Tbp, Glod4, Ifi27l2b, Dpagt1, Sapcd2, Sh3bgrl, Polq, Mks1, Ftdc2, Phpt1, Pi4ka, Yif1a, Elp6, Dnttip2, Utp25, Gps2, Serinc1, Cdc27, Sart3, Dpysl2, Kpna6, Golim4, Pbld2, Polr2b,
Il11ra1, Vamp1, Cdc45, Mypop, Coa8, Psmd14, Cks2, Atf6, Rad51c, Timm10, I730030J21Rik, Arl15, Arl16, Gpx4, Oxa1l, Rab2a, Afg3l2, Slc25a21, Iqch, Snord42b, Gamt, Coa4, Wdr25, Mus81, 3110001I22RIK,
Zbtb3, Rassf2, Usp49, Dubr, Calm1, Rad1, Kif2c, Prelid2, Abhd4, Slc17a4, Tmem205, AI464131, Tnfrsf1a, Sfxn4, Zfp689, Rrad, Ugt1a6b, Clec4d, Tpx2, Ncaph2, Aff3, Mrpl39, Nr5a2, Suds3, Rps26,
Zfp763, Gadd45g, St7, Kif3b, Yipf5, Vegfd, Ccdc141, Emc2, Mtg1, Zranb3, Timm17a, Peds1, Tmem184b, Milr1, Trmt5, Spatc1, Gna12, Psmc6, Dtymk, Snrnp27, Gdf9, Slc2a6, Tra2b, Max, Fam72a,
Klf1, Luc7l2, Commd9, Mmab, Atr, Pef1, Vcp, Armc8, Zmym3, Tmx3, Trim27, Frrs1, Ahsa1, Fcho2, Wwox, Ogt, Mttp, Incenp, Rad54l2, Rpl5, Epg5, Prkce, Zfp207, Pcgf1, Ostm1, Eif3a,
Gabarap, Myg1, 9230112J17Rik, Gpalpp1, Prpf18, Uprt, Zfp764, Ap3m1, Spdya, Krtap2-20, Whr1, H4c8, Prps1, Rpl26, Mir3069, Ccdc57, Naip2, Nucb1, Tspan32, Alkbh8, Zcchc24, Rasal1, Saxo2, Or8b55, Inf2,
Hsd17b11, Tspan8, Stamos, Wdr47, Rps29, Tle4, Clca1, Polr2e, Dhx35, Ccdc146, Ppfia1, Mtbp, Syp, Adamts6, Pmvk, Blzf1, Zfp953, Zfp788, Nol12, Mcrs1, Neurl4, Rasal2, Pira11, Tmem127, Sapcd1,
Sap30bp, Hdac10, Lrrc1, Prmt5, 2310033P09Rik, Pdzd8, Hdlbp, Pisd, Prpf6, Mrps33, Mapk9, Optc, Ppdpf, Zfp389, Oard1, Zfp180, Zfp933, Hikeshi, Hmbox1, Acot9, Tmem62, Zfp655, Fgd3, Tmed4, Odad4,
Trmt2b, Rexo2, Asic4, Actr10, Tomm40l, Ncoa4, Prdx3, Piga, Mgst3, Mesd, Noc3l, BC003965, Tmem218, Slc10a3, Pxk, Las1l, Hilpda, Herpud1, Pex2, Psg16, Hoxc10, Dcps, Mir9-2, Gid8, Ppp1r37,
Pigc, Suz12, Znrd2, Camsap2, Slc68a1, Cdc25a, Pald1, Ubald1, Cerk, Hdhd2, Arhgef9, Ccdc126, Pbxip1, Dnlz, Nudt22, Pxylp1, Btbd16, Etfdh, Trim39, Cdk10, Ca1, Tmem203, 2010204K13Rik, Tmc6, Mir707,
Mrpl11, Ctdsp2, Rpusd1, Hspa2, 5530601H04Rik, Fancf, Sde2, Zswim3, Adam17, Vsig10, Tacc3, Gtf2b, Aldh3a2, Tapbpl, Zfp219, Cnbd2, Kbtbd8, Ercc6l2, Rabl6, Chfr, Rbm25, Terf2, Cela3b, Ing4, Chac2,
Aldh1b1, Mrpl20, Wdr18, Atpaf2, Tmem131l, Uqcrc1, U2surp, Ccdc88b, Rpia, Rad54l, Fancd2, Ackr1, Rnf115, Gbf1, Cops8, Ippk, Sfrp5, H4c16, Smarcd3, Retreg3, Mpp2, Mrnip, Stat3, Cpne7, Natd1,
Irf7, 5830454E08Rik, E130215H24Rik, Faf2, Zfp865, Stx4a, Becn1, Plxnb3, Zfp445, Skic8, Rps5, Agfg1, Cfap68, Ints1, Wdr75, Klhl20, Eif3c, Lbr, Mrps18c, Gm16130, Dennd3, Gm5113, Ndufc1, Zfp622, Esyt2,
Sorbs3, Ctsl, Smg8, Dnai1, Atrnl1, Ube2v2, Arv1, Prkcsh, Ccdc159, Armcx2, Iars2, Cxxc1, Ppil3, Orc5, Pik3cg, Dolpp1, Mir467f, Rhebl1, Eef1a1, Ctse, 6030458C11Rik, Ccdc71, Pnisr, Serpinb9b, Imp4,
Bc1, Pop7, 9330133O14Rik, Mpi, Qtrt2, Grin2d, Tctn3, Sec61a1, Nop16, Fancc, Brf1, Ceacam18, Gng10, Zfp696, Fbxo21, Ppp1r35, Rhpn1, Mir468, Foxo1, Or5ac19, Micos10, Rag1, Khk, Lsm5, Stimate,
Tpr, Nsun4, Commd1, Ubb, Epb41, Bbs9, Kansl3, Bbs1, Exoc2, Olr1, Psmd9, Yju2, Gm527, Chmp6, Sgpp1, Scamp4, Atp5mc3, Srp19, Avpi1, Phf5a, Gramd2a, Higd2a, Mapkapk3, Tmem191, BC003331,
Usp12, Rer1, H2bc8, Tbccd1, Rplp0, Camkk1, Gnb2, Timm10b, Sdhaf1, Pdcl, Mlh1, Ift22, Tsc1, Psmg2, Ttll6, Ccrl2, Carm1, Lcp2, Mrps17, Emc10, Ltap1, Mpdu1, Sf3a3, Gata3un, Polr3gl,
Tmx4, Tlcd5, Tango2, Appl2, Echdc1, Pdp2, Pet117, Xk, Capn2, Ankrd46, Mvb12a, Rbm45, Plrg1, Pnpla7, Mrpl16, Arid5a, Gtf2h5, Pola1, Zfp513, Ndufa9, Calhm2, Arhgap26, Lrrc46, Nbr1, Aacs,
Icam2, Mrpl55, Fcgr1, Dmac2, Pot1a, Selenos, Ppcdc, Snord17, Gypc, Fmr1os, Ndfip2, Anapc15, Hsd17b7, Tedc2, Plvap, Siglech, 6530402F18Rik, Fbrsl1, Uros, Ltn1, Mcph1, Ndufa6, Fbxl20, Sec22b, Thtpa,
Siral2, A930015D03Rik, Mthfsd, Zfp407, Vcpip1, Luc7l, Slc9a4, Ptges3, Ints4, Rpl41, Rpl10a, Numb, Psmd12, Arhgap25, Ap4e1, C3ar1, BC037704, Coq8a, Ccdc142, Ppip5k2, Ly96, Trim12c, Gm20605, Irf9, Mrpl18,
Ribc1, Prorsd1, Ppan, Cpq, Rpp30, Atp5if1, Psmb2, Rps18, Thoc6, Zfp607b, Trnt1, Slc35a4, Tmem177, Dtwd2, Prcp, Pdhb, Sbds, 4932412D23Rik, Spns3, Wdr3, D5Ertd579e, Tmem143, Gm7008, Arid3a, Top3a,
Cdkal1, Avil, Prpf31, Atf3, Mdh2, Coq2, Sec13, Cisd3, Cyp51, Aqp1, Med24, Trf, Ddx56, 1700017G19Rik, BC017643, Clk4, Rbmx2, Lrrc39, Gsk3b, Nags, Prg2, Dram2, Ipo13, Hbb-b2, Ccr3,
Pklr, Actb, Pgm3, Igbp1, Slc25a53, Gtf2h4, Mtmr6, Sec61g, Zfp94, Iftap, Ctss, A230056J06Rik, 5430405H02Rik, Gss, N4bp1, Pign, Ppp4r3b, Rpl24, Nmd3, Gar1, Xab2, Psmb4, Cd46, Mfsd2b, Parail,
Psme3ip1, Slc25a44, Cela1, Nelfa, Apex2, Foxh1, Spidr, Creg1, Gm20753, Pdlim7, Utp6, Spag1, Derl2
